microRNA set: AAAGCCU
Species: Mus musculus
Database: miEAA, miRBase Seed family mature

microRNAs (1):
- mmu-miR-3078-5p
